# clathrin-dependent endocytosis

Organism: Danio rerio
Source: Gene Ontology annotations
Aspect: biological process
Evidence codes: IBA biological aspect of ancestor; IEA electronic annotation; ISS sequence or structural similarity

An endocytosis process that begins when material is taken up into clathrin-coated pits, which then pinch off to form clathrin-coated endocytic vesicles.

Genes annotated directly (5):
- inpp5f (inositol polyphosphate-5-phosphatase F): involved in, ISS
- fcho2 (FCH and mu domain containing endocytic adaptor 2): involved in, ISS; IBA
- fcho1 (FCH and mu domain containing endocytic adaptor 1): involved in, ISS; IBA
- picalmb (phosphatidylinositol binding clathrin assembly protein b): involved in, IEA; IBA
- dnajc6 (DnaJ heat shock protein family (Hsp40) member C6): involved in, IBA; IEA

Genes annotated directly: involved in, IEA (5):
- ap2a1 (adaptor related protein complex 2 subunit alpha 1)
- si:ch211-200p22.4 (si:ch211-200p22.4)
- wu:fj42b12 (wu:fj42b12)
- picalma (phosphatidylinositol binding clathrin assembly protein a)
- snap91a (synaptosome associated protein 91a)

Genes annotated directly: involved in, IBA (6):
ap2m1a ap2m1b epn1a epn3b gpr107 si:ch211-176g13.8

Further genes annotated to more specific terms (3):
itsn2a, itsn1, hspa8

Identifier: GO:0072583
Synonyms: clathrin coated pit-dependent endocytosis; clathrin-mediated endocytosis; CME
Parent terms: is a receptor-mediated endocytosis
Child terms with annotated genes: clathrin coat disassembly (2); clathrin-dependent synaptic vesicle endocytosis (2)
